nucleotide-excision repair, DNA gap filling
Sus scrofa, Gene Ontology annotations

Repair of the gap in the DNA helix by DNA polymerase and DNA ligase after the portion of the strand containing the lesion has been removed by pyrimidine-dimer repair enzymes.

Identifier: GO:0006297
Parent terms: is a DNA metabolic process; part of nucleotide-excision repair
Aspect: biological process
Evidence codes: IBA biological aspect of ancestor; IEA electronic annotation

Genes annotated directly (5):
- LIG4 (DNA ligase 4): involved in, IBA; IEA
- POLD1 (DNA polymerase delta 1, catalytic subunit): involved in, IBA; IEA
- POLD3 (DNA polymerase delta 3, accessory subunit): involved in, IBA
- POLE (DNA polymerase epsilon, catalytic subunit): involved in, IBA; IEA
- POLK (DNA polymerase kappa): involved in, IEA
